positive regulation of T-helper 1 cell cytokine production
Canis lupus familiaris, Gene Ontology annotations

Any process that activates or increases the frequency, rate or extent of T-helper 1 cell cytokine production.

Identifier: GO:2000556
Synonyms: positive regulation of Th1 cell cytokine production
Parent terms: is a positive regulation of T cell cytokine production; is a positive regulation of T-helper 1 type immune response; is a regulation of T-helper 1 cell cytokine production
Regulates: positively regulates T-helper 1 cell cytokine production
Aspect: biological process
Evidence codes: IEA electronic annotation; ISS sequence or structural similarity

Genes annotated directly (5):
- IL18R1 (interleukin 18 receptor 1): involved in, IEA
- IL1B (interleukin 1 beta): involved in, IEA; ISS
- TBX21 (T-box transcription factor 21): involved in, IEA
- SLAMF1 (signaling lymphocytic activation molecule family member 1): involved in, IEA
- IL18 (interleukin 18): involved in, ISS
